Organism: Mus musculus
Source: miEAA, GO Annotations mature

microRNAs (1):
mmu-miR-142a-3p

microRNA set: positive regulation of astrocyte activation (GO:0061890)
